follicular B cell differentiation
Bos taurus, Gene Ontology annotations

The process in which a B cell in the spleen acquires the specialized features of a follicular B cell. Follicular B cells are major population of mature recirculating B cells in the spleen and are located in the B-cell follicle region.

Identifier: GO:0002316
Synonyms: follicular B lymphocyte differentiation; follicular B-cell differentiation; follicular B-lymphocyte differentiation
Parent terms: is a mature B cell differentiation involved in immune response
Aspect: biological process
Evidence codes: IEA electronic annotation

Genes annotated directly (1):
- IRF8 (interferon regulatory factor 8): involved in, IEA
